Organism: Rattus norvegicus
Source: Gene Ontology annotations
Aspect: biological process
Evidence codes: IDA direct assay; IEA electronic annotation; IEP expression pattern; ISO sequence orthology

Genes annotated directly (5):
- Atp2b4 (ATPase plasma membrane Ca2+ transporting 4): involved in, IEA; ISO
- Col18a1 (collagen type XVIII alpha 1 chain): involved in, IEP PMID:12798059
- Krt8 (keratin 8): involved in, IDA PMID:15972820
- Lrrc25 (leucine rich repeat containing 25): acts upstream of or within, ISO
- Ntrk1 (neurotrophic receptor tyrosine kinase 1): involved in, IEP PMID:18817846

Further genes annotated to more specific terms (6):
- Pik3ca (phosphatidylinositol-4,5-bisphosphate 3-kinase, catalytic subunit alpha)
- Fas (Fas cell surface death receptor)
- Plec (plectin)
- Cyp19a1 (cytochrome P450, family 19, subfamily a, polypeptide 1)
- Myc (MYC proto-oncogene, bHLH transcription factor)
- Sncg (synuclein, gamma)

GO term: response to hydrostatic pressure
Any process that results in a change in state or activity of a cell or an organism (in terms of movement, secretion, enzyme production, gene expression, etc.) as a result of a hydrostatic pressure stimulus. Hydrostatic pressure is the force acting on an object in a system where the fluid is at rest (as opposed to moving). The weight of the fluid above the object creates pressure on it.
Identifier: GO:0051599
Synonyms: response to static fluid pressure
Parent terms: is a response to stress; is a response to water
Child terms with annotated genes: cellular response to hydrostatic pressure (6)
